Organism: Homo sapiens
Source: KEA3, HIPPIE library
Content: binding partners from HIPPIE

Interacting proteins (77):
- AFDN (afadin, adherens junction formation factor)
- AGAP1 (ArfGAP with GTPase domain, ankyrin repeat and PH domain 1)
- ANKRD34A (ankyrin repeat domain 34A)
- APP (amyloid beta precursor protein)
- CADPS (calcium dependent secretion activator)
- CAMSAP2 (calmodulin regulated spectrin associated protein family member 2)
- CBY1 (chibby 1, beta catenin antagonist)
- CDC25B (cell division cycle 25B)
- CDC25C (cell division cycle 25C)
- CDCA8 (cell division cycle associated 8)
- CDK16 (cyclin dependent kinase 16)
- CEP128 (centrosomal protein 128)
- CFTR (CF transmembrane conductance regulator)
- CGN (cingulin)
- DCTN1 (dynactin subunit 1)
- DCX (doublecortin)
- DENND1A (DENN domain containing 1A)
- DENND4A (DENN domain containing 4A)
- DENND4C (DENN domain containing 4C)
- DEPDC1B (DEP domain containing 1B)
- DGUOK (deoxyguanosine kinase)
- DNAAF2 (dynein axonemal assembly factor 2)
- EDC3 (enhancer of mRNA decapping 3)
- EIF4E2 (eukaryotic translation initiation factor 4E family member 2)
- FAM110A (family with sequence similarity 110 member A)
- FAM110B (family with sequence similarity 110 member B)
- FAM53C (family with sequence similarity 53 member C)
- GAB2 (GRB2 associated binding protein 2)
- GIGYF1 (GRB10 interacting GYF protein 1)
- GIGYF2 (GRB10 interacting GYF protein 2)
- HAX1 (HCLS1 associated protein X-1)
- HDAC4 (histone deacetylase 4)
- HDAC7 (histone deacetylase 7)
- INPP5E (inositol polyphosphate-5-phosphatase E)
- KCTD3 (potassium channel tetramerization domain containing 3)
- KIF13B (kinesin family member 13B)
- KIF1C (kinesin family member 1C)
- KSR1 (kinase suppressor of ras 1)
- LARP1 (La ribonucleoprotein 1, translational regulator)
- LCA5 (lebercilin LCA5)
- LIMA1 (LIM domain and actin binding 1)
- LPIN3 (lipin 3)
- LRFN1 (leucine rich repeat and fibronectin type III domain containing 1)
- MAGI1 (membrane associated guanylate kinase, WW and PDZ domain containing 1)
- MAPKAP1 (MAPK associated protein 1)
- MAST3 (microtubule associated serine/threonine kinase 3)
- MELK (maternal embryonic leucine zipper kinase)
- MYC (MYC proto-oncogene, bHLH transcription factor)
- NADK (NAD kinase)
- NAV1 (neuron navigator 1)
- NF1 (neurofibromin 1)
- NUFIP1 (nuclear FMR1 interacting protein 1)
- PHLDB2 (pleckstrin homology like domain family B member 2)
- PLEKHA5 (pleckstrin homology domain containing A5)
- PLEKHA7 (pleckstrin homology domain containing A7)
- PPM1H (protein phosphatase, Mg2+/Mn2+ dependent 1H)
- PTPN14 (protein tyrosine phosphatase non-receptor type 14)
- RAB3IP (RAB3A interacting protein)
- RASAL2 (RAS protein activator like 2)
- RPTOR (regulatory associated protein of MTOR complex 1)
- RTKN (rhotekin)
- SH3BP4 (SH3 domain binding protein 4)
- SH3PXD2A (SH3 and PX domains 2A)
- SH3RF3 (SH3 domain containing ring finger 3)
- SIPA1L1 (signal induced proliferation associated 1 like 1)
- SLC4A1AP (solute carrier family 4 member 1 adaptor protein)
- SPICE1 (spindle and centriole associated protein 1)
- SRGAP2 (SLIT-ROBO Rho GTPase activating protein 2)
- SRSF12 (serine and arginine rich splicing factor 12)
- STARD13 (StAR related lipid transfer domain containing 13)
- SYDE1 (synapse defective Rho GTPase activating protein 1)
- TBC1D25 (TBC1 domain family member 25)
- TESK2 (testis associated actin remodelling kinase 2)
- TIAM1 (TIAM Rac1 associated GEF 1)
- TPR (translocated promoter region, nuclear basket protein)
- USP21 (ubiquitin specific peptidase 21)
- ZNF638 (zinc finger protein 638)

Kinase: DCLK1 (doublecortin like kinase 1)
